developmental and epileptic encephalopathy 110
Xenopus laevis, Alliance of Genome Resources disease annotations

A developmental and epileptic encephalopathy characterized by profound global developmental delay and hypotonia apparent in infancy followed by onset of seizures in the first months or years of life that has material basis in homozygous or compound heterozygous mutation in the CACNA2D1 gene on chromosome 7q21.

Identifier: DOID:0070395
Synonyms: CACNA2D1-RELATED CONDITION; DEE110; early infantile epileptic encephalopathy 110
Parent terms: is a autosomal recessive disease; is a developmental and epileptic encephalopathy
Evidence codes: IEA electronic annotation

Associated genes (2):
- cacna2d1.S (calcium channel, voltage-dependent, alpha 2/delta subunit 1 S homeolog): implicated via orthology, IEA based on CACNA2D1 (Hsa)
- cacna2d1.L (calcium channel, voltage-dependent, alpha 2/delta subunit 1 L homeolog): implicated via orthology, IEA based on CACNA2D1 (Hsa)
